Gene set: MYELOMA TACI LOW PLASMABLAST GENE
Species: Homo sapiens
Database: SignatureDB (Staudt laboratory)

Genes (76):
- AASDHPPT
- AIMP2
- ASF1A
- BARD1
- EDRF1
- TEFM
- FSAF1
- C1QBP
- MALSU1
- ZNG1F
- CCT2
- CCT5
- CDC23
- CDK1
- CEP152
- CHCHD1
- CHEK1
- CHMP4A
- UTP4
- CMC1
- CYP2R1
- DDX1
- DKC1
- EBNA1BP2
- EFTUD2
- EIF3G
- EZH2
- TSLIG3B
- FIBP
- G3BP1
- GPHRA
- HAUS1
- IARS1
- IK
- IP6K2
- IREB2
- KEAP1
- CEP295
- KLF13
- LAP3
- LSM4
- LSM5
- MCM2
- MRPL43
- MRPS12
- NASP
- NCAPD3
- NDUFA13
- NMT1
- NOMO1
- NUDCD2
- NUDT5
- PAAF1
- TENT2
- PPP1R12A
- PRKDC
- PSMD8
- PTPMT1
- RACGAP1
- RAN
- RFX7
- RNF7
- RPL26L1
- SGO2
- SLC16A1
- SLC38A1
- SSBP1
- TBCB
- TDP2
- THYN1
- TIMM50
- TMEM126A
- TMEM165
- EMC4
- TYMS
- ZNF367
